microRNA set: neurogenesis
Species: Mus musculus
Database: miEAA, miRPathDB GO Biological process mature

microRNAs (6):
- mmu-miR-3058-5p
- mmu-miR-135b-5p
- mmu-miR-27a-5p
- mmu-miR-1948-3p
- mmu-miR-126a-5p
- mmu-miR-135a-5p
